# tricarboxylic acid transmembrane transporter activity

Organism: Mus musculus
Source: Gene Ontology annotations
Aspect: molecular function
Evidence codes: IDA direct assay; IEA electronic annotation; ISO sequence orthology; ISS sequence or structural similarity

Enables the transfer of tricarboxylic acids from one side of a membrane to the other. Tricarboxylic acid are organic acids with three COOH groups.

Genes annotated directly (2):
- Slc13a5 (solute carrier family 13 (sodium-dependent citrate transporter), member 5): enables, IDA PMID:14656221
- Slc25a1 (solute carrier family 25 (mitochondrial carrier, citrate transporter), member 1): enables, ISS; IEA; ISO

Further genes annotated to more specific terms (4):
- Sfxn5 (sideroflexin 5)
- Slc13a2 (solute carrier family 13 (sodium-dependent dicarboxylate transporter), member 2)
- Slc13a3 (solute carrier family 13 (sodium-dependent dicarboxylate transporter), member 3)
- Slc35g1 (solute carrier family 35, member G1)

Identifier: GO:0015142
Parent terms: is a carboxylic acid transmembrane transporter activity
Child terms with annotated genes: tricarboxylate secondary active transmembrane transporter activity (1); citrate transmembrane transporter activity (6)
